Organism: Mus musculus
Source: miEAA, GO Annotations indirect mature

microRNAs (2):
- mmu-miR-340-5p
- mmu-miR-501-5p

microRNA set: box H/ACA snoRNP complex binding (GO:0062065)
